# thigmotaxis

Organism: Bos taurus
Source: Gene Ontology annotations
Aspect: biological process
Evidence codes: IEA electronic annotation

The directed movement of an organism along a spatial gradient of mechanical contact with solid surfaces, typically manifested as a preference for maintaining proximity to walls, edges, or boundaries.

Genes annotated directly (2):
- EP300 (E1A binding protein p300): involved in, IEA
- SCN11A (sodium voltage-gated channel alpha subunit 11): involved in, IEA

Identifier: GO:0001966
Synonyms: taxis in response to touch stimulus
Parent terms: is a behavior
